# tryptophan catabolic process (GO:0006569)

Organism: Caenorhabditis elegans
Source: WormEnrichr library GO Biological Process AutoRIF Predicted zscore
Set type: genes predicted for the term from their co-expression with genes already linked to it

Genes (200):
srsy-2 unc-7 sul-2 dgk-3 nlp-55 nrsn-1 tpa-1 unc-79 plc-1 ckk-1 pll-1 snt-4 rimb-1 nanp-1 ccb-1 abts-3 npr-3 eat-4 shw-1 unc-9 clip-1 lev-10 F19C6.3 cah-6 sue-1
cal-4 ckr-2 drn-1 tbc-8 lgc-39 nep-21 jip-1 frpr-9 cah-2 cab-1 gpa-3 nep-26 gpa-7 egl-2 pghm-1 trk-1 olrn-1 flp-9 nlp-8 npr-2 marc-5 unc-2 F32B5.7 aexr-3 gpcp-1
egl-21 T13H5.1 nssp-70 clh-2 glb-25 T07F12.4 gar-2 ncs-2 aex-3 K09E9.4 W05H12.1 madd-4 dop-1 dlk-1 nep-11 rab-3 T12A7.2 F54G2.1 cmk-1 unc-77 snt-3 arcp-1 kcnl-1 mgl-3 rpy-1
cha-1 F10E7.9 lec-3 twk-17 T28D6.5 saeg-1 kvs-3 dmsr-8 nhr-1 F54C9.7 ubc-17 dop-2 lgc-56 tom-1 cpna-5 gbb-2 glc-3 dgk-5 prhg-1 seb-3 pde-4 lim-9 pdf-1 unc-1 F21D12.3
gnrr-4 H10E21.5 qui-1 mef-2 nlp-14 aat-5 trp-2 DH11.5 unc-80 F28E10.1 sbt-1 flp-18 unc-10 gbb-1 kin-2 npr-7 arrd-17 unc-58 frpr-18 zig-5 unc-18 C03H5.6 glb-24 dgk-1 tax-6
rgs-6 ilcr-1 nca-2 xbx-5 ZC581.9 ssr-2 gar-1 ida-1 Y54G2A.26 K05F1.6 shl-1 unc-49 C26D10.6 dmsr-1 ncx-4 kcc-2 F20D6.8 cest-19 daf-37 nlp-13 klp-4 pde-1 sipa-1 dop-5 frm-8
flp-1 dyn-1 cdka-1 unc-103 mpz-1 kcnl-2 exp-2 F20A1.4 acy-2 inx-1 tag-180 unc-41 sol-1 unc-36 slo-2 H01G02.3 unc-104 VM106R.1 rbf-1 twk-2 mgl-2 egl-47 jnk-1 tbc-16 egl-8
hif-1 ptl-1 nlp-18 daf-5 cho-1 pitp-1 arrd-6 pdfr-1 syd-1 unc-25 kin-1 tyra-3 npr-16 fmil-1 unc-43 amt-3 unc-14 unc-13 pde-3 camt-1 nrx-1 mfsd-6 nhr-88 ZK265.7 rga-6
